POLR2C (Homo sapiens): relations recorded in MSigDB transcription factor motif sets

POLR2C has its expression controlled by ATP12A; LEF1; MEF2A.